CD4 receptor binding
Homo sapiens, Harmonizome dataset GO Molecular Function Annotations 2025

Interacting selectively and non-covalently with a CD4, a receptor found on the surface of T cells, monocytes and macrophages. (Gene Ontology, GO_0042609)

Link: http://amigo.geneontology.org/amigo/term/GO:0042609
Set type: molecular function
Association: gene-molecular function associations from curated gene annotations
Measurement: association by literature curation

Genes (8):
- CD22 (CD22 molecule)
- CD74 (CD74 molecule)
- HLA-DRB1 (major histocompatibility complex, class II, DR beta 1)
- IL16 (interleukin 16)
- LCK (LCK proto-oncogene, Src family tyrosine kinase)
- PLSCR1 (phospholipid scramblase 1)
- PLSCR4 (phospholipid scramblase 4)
- SPG21 (SPG21 abhydrolase domain containing, maspardin)
